# ABpraaapppp

Organism: Caenorhabditis elegans
Source: WormBase anatomy annotations

embryonic cell

Genes expressed here (4):
- egl-18 (Putative transcription factor egl-18): WBPaper00004833
- ten-1 (EGF-like domain-containing protein;Teneurin-1;Tox-GHH domain-containing protein): WBPaper00025239
- elt-6 (Transcription factor elt-6): WBPaper00004833
- hcp-3 (Histone H3-like centromeric protein hcp-3): uncertain, WBPaper00005281

Genes expressed here: enriched, WBPaper00061340 (297):
sas-5, hcp-6, ani-1, mib-1, fbxb-37, dyf-11, Y47G6A.32, fbxb-19, citk-1, citk-2, rfc-2, unc-84, knl-2, teg-4, srp-2, ccep-135, txdc-9, Y39E4B.11, che-2, C40A11.4, C23F12.4, F27E5.3, his-18, eftu-2, F36A4.5,
ceh-43, cyb-1, mlh-1, otpl-5, F19G12.11, hsp-1, smc-4, phac-1, fmil-1, cec-4, F19G12.1, apr-1, K09E9.3, T13A10.2, fbxa-120, C48B4.3, let-504, sax-7, tmem-231, igcm-3, zig-10, T16A1.10, mapk-15, Y43F4B.10, mdt-15,
C02B10.3, T27F6.10, gpx-4, Y75B8A.18, sir-2.3, dsh-2, igcm-1, hel-1, F44E5.4, gex-2, fbxc-19, pps-1, vang-1, fbxb-18, enee-1, npp-16, F29G9.1, egl-46, mix-1, smu-1, K10D6.4, nphp-1, sld-5, xol-1, snrp-200,
nasp-1, rrf-2, Y62F5A.9, kvs-2, cyk-4, arrd-4, T10B11.8, maph-9, mat-3, nhr-13, npp-26, cav-1, C39D10.5, ctf-18, ttc-5, mcm-7, F22E5.20, sdz-30, trpa-1, EEED8.15, vrk-1, fbxb-42, fbxc-17, cest-29, M163.5,
rab-10, klp-4, trx-1, lig-1, elof-1, che-13, C08F8.6, msp-142, chd-3, ekl-1, kle-2, K07C11.10, tbcd-1, ceh-90, pbrm-1, sptf-1, F28H6.4, zyg-1, C03C10.5, tcl-2, C17E4.19, B0205.8, pole-1, sto-1, C28G1.2,
hcp-4, hcp-1, F22E5.7, dgk-1, hmt-1, F19G12.3, C05E11.3, fbxc-50, ncam-1, mis-12, sgo-1, W04A8.3, gfi-3, bbs-9, ubc-22, ndc-80, ham-1, T08D2.6, top-2, lelo-3, PDB1.1, fbxc-51, tctn-1, del-2, rha-1,
fbxb-45, dyf-1, cutl-20, W03H9.2, Y67H2A.10, dyf-5, Y27F2A.8, C33C12.4, Y40B10A.9, famh-161, srlf-31, C03C10.2, fbxb-10, div-1, kbp-3, fbxb-26, fbxb-8, C06E1.1, tyms-1, swsn-2.2, plk-3, ccch-3, K02B12.2, F53C3.11, K04F10.2,
efn-4, mdss-1, cdt-2, ska-3, C06E7.4, nape-1, fbxb-69, F58F9.1, F28H1.1, cdk-1, capg-1, rsp-3, let-418, adt-2, R07E5.17, unc-85, riok-1, ceh-57, T02G6.5, ceh-45, D2096.12, tdpt-1, smc-3, npp-6, aat-3,
mcd-1, bub-1, his-24, panl-3, cdh-12, cnd-1, Y17G9B.2, daf-19, rsa-2, rsa-1, C17E4.1, rad-50, Y47D9A.1, ZK470.2, psf-3, hil-2, rbm-26, F59B10.2, fbxa-51, ift-81, air-2, Y22D7AL.4, osm-6, F48E3.9, pax-3,
sdz-36, C40A11.6, hil-3, gcna-1, hcp-2, rgs-9, ZK1127.12, ceh-21, bmk-1, cutl-29, JC8.7, Y51H7C.15, F48E3.6, C08F1.10, hsp-70, unc-2, athp-2, npp-19, F42G2.2, aqp-6, ulp-2, M01B12.4, pif-1, smrn-1, acs-4,
pri-2, M163.9, abhd-11.1, swsn-4, hlh-10, dyf-7, dmd-5, jbts-14, Y54E2A.5, nse-4, frm-2, C16B8.4, dnc-1, F08C6.5, clec-161, F54D5.5, fbxb-67, R01H2.8, fbxb-43, erh-2, hrpf-2, air-1, capg-2, nop-1, fbxb-100,
tmem-17, fbxc-15, npp-4, scc-3, arrd-1, T13A10.64, orc-1, flh-3, H37A05.4, unc-83, Y55F3AM.21, swsn-9, nemp-1, fbxb-103, trr-1, daf-10, F14H8.8, Y94H6A.3, fbxc-20, xbx-4, vab-2, dzpr-1

Identifier: WBbt:0005931
Parent terms: is a embryonic cell
